# AAUCUCU

Organism: Mus musculus
Source: miEAA, miRBase Seed family mature

microRNAs (1):
mmu-miR-216b-5p
